# Epithelial cells, Kidney

Organism: Homo sapiens
Source: singleCellBase
Tissue: Kidney

Markers, PMID 30674341 (3):
- KRT19 (keratin 19)
- PAX2 (paired box 2)
- PAX8 (paired box 8)

Markers, PMID 30858339 (2):
CCND1, EPCAM

Markers, PMID 31896769 (4):
CD24 VCAM1 KRT8 KRT18

Markers, PMID 32754283 (2):
KRT18, VCAM1

Markers, PMID 32754283 (3):
- VCAM1 (vascular cell adhesion molecule 1)
- CD24 (CD24 molecule)
- KRT18 (keratin 18)

Markers, PMID 32754283 (3):
KRT8, CD24, KRT18

Markers, PMID 33162821 (6):
- CST6 (cystatin E/M)
- LTF (lactotransferrin)
- GABRP (gamma-aminobutyric acid type A receptor subunit pi)
- TCIM (transcriptional and immune response regulator)
- CLDN10 (claudin 10)
- SFRP2 (secreted frizzled related protein 2)

Markers, PMID 33162821 (6):
POSTN, IGFBP5, THBS2, CCDC80, SULF1, CCL26

Markers, PMID 31506348 (1):
- Agrp2

Markers, PMID 32754283 (2):
- PODXL (podocalyxin like)
- PTPRO (protein tyrosine phosphatase receptor type O)

Markers, PMID 32754283 (1):
PODXL

Markers, PMID 31265809 (3):
LIX1 CDH6 CLDN1

Markers, PMID 30674341 (5):
- NPHS1 (NPHS1 adhesion molecule, nephrin)
- PODXL (podocalyxin like)
- PTPRO (protein tyrosine phosphatase receptor type O)
- TCF21 (transcription factor 21)
- VEGFA (vascular endothelial growth factor A)

Markers, PMID 30674341 (4):
CCN2 NPHS1 OLFM3 MAFB

Markers, PMID 30674341 (4):
- CRABP2 (cellular retinoic acid binding protein 2)
- DAPL1 (death associated protein like 1)
- LYPD1 (LY6/PLAUR domain containing 1)
- SIX1 (SIX homeobox 1)

Markers, PMID 30674341 (4):
CDH6, FXYD2, HNF1B, IGFBP7

Markers, PMID 30674341 (5):
EMX2 EPCAM MAL PAX2 SPP1

Subtypes: Epithelium; Glomerular parietal epithelial cells; Glomerular parietal epithelial cells (1); Glomerular parietal epithelial cells (2); Kidney epithelial cells; Lymphatic epithelial cells; Nephron epithelial cells; Parietal epithelial cells; Podocytes; Podocyte precursors; Nephron progenitors; Proxima
Papers: Single-cell analysis reveals congruence between kidney organoids and Human fetal kidney | Reporter_based fate mapping in Human kidney organoids confirms nephron lineage relationships and reveals synchronous nephron formation | Single-cell RNA sequencing of Human kidney | Single-cell analysis reveals immune landscape in kidneys of patients with chronic transplant rejection | Identification of a novel cancer stem cell subpopulation that promotes progression of Human fatal renal cell carcinoma by single-cell RNA-seq analysis
